Organism: Caenorhabditis elegans
Source: WormEnrichr library Coexpression Predicted GO Molecular Function 2018
Set type: genes predicted for the term from their co-expression with genes already linked to it

Genes (53):
atf-2, atf-6, bli-5, bre-5, C56C10.9, C56E6.2, cam-1, ceh-20, ceh-44, ceh-48, cst-1, cyy-1, daf-19, dhhc-4, ebax-1, egl-46, emg-1, exc-4, eya-1, F10A3.12, F10E9.4, F14B4.1, gldi-4, grdn-1, hbl-1,
hlh-2, hmg-1.2, hmg-5, hmp-1, htz-1, ife-4, let-381, let-502, lhpp-1, lsy-2, mbk-2, mig-2, mps-2, nab-1, nstp-1, nsy-4, nxt-1, prel-1, rabr-1, rfk-1, rnf-121, swd-2.1, syd-2, syd-9, ttyh-1,
ugt-50, wdr-60, Y54G11A.9

Gene list: nucleotide kinase activity (GO:0019201)
